Organism: Homo sapiens
Source: Enrichr library Rummagene transcription factors
Set type: gene sets mined from supplementary tables of open-access papers
Resource: https://rummagene.com/

Genes (704):
TBC1D5, ZNF732, DESI2, LIN7A, HELLS, ARHGEF39, TENM4, FKBP1C, EZR, GAPDH, ANXA8, ZNF518A, ZNF486, CCSER2, KLHL22, EVI5, EDEM1, CTCFL, CEACAM5, TNPO3, ATP10D, ANTXR1, COMMD4, ASPH, SRPX2,
SERTAD1, SMAD7, LEPR, DMRT1, ZNF277, PGM3, CFAP45, CDKN2B, NUP98, ZNF708, SLC1A1, FOXA2, TRPC1, GPC6, RHOXF1, TRMT1L, ZNF716, COL4A4, ID2, SLC3A2, CCP110, DUSP6, FREM1, PCM1, LRCH2,
RGS4, TNNC2, TCEA2, TRIM50, RTL5, STX7, SCAMP1, CLMP, ALKAL1, TLE2, FEM1A, PKIA, MOB1B, NOLC1, NRIP1, AIF1, CYP1A1, NRP2, TSPOAP1, CDK12, ZNF471, ANKRD1, PCDH7, ZNF718, ATRNL1,
RHPN2, CCNA1, GRK4, ARHGAP4, PNISR, RARS1, NHLRC2, STXBP5L, CARF, LHCGR, COL17A1, RASGRP1, WWOX, PIK3R3, FHIP2A, STAU2, MCCC2, IRF6, CWF19L1, SAMD4A, WDHD1, MAP4K5, LANCL1, TUFT1, SANBR,
USP31, WASHC4, WDR33, PSIP1, TMOD2, ADGRB3, HUS1B, SH3YL1, TLE5, RAB11FIP4, AKAP11, CRYL1, KIAA1143, GAB1, ZNF24, M6PR, COL18A1, ZC3H6, INTS6L, KLHL3, ZNF107, PURG, PRKACB, TFPI, SFRP4,
SNAP25, RPL22, IMPACT, ZNF679, CLTC, FKBP1A, PLA2G7, SLC25A24, KCNE5, CUL4B, ACTN4, ZNF208, NAP1L2, NAP1L1, UPP1, PTGR2, CAVIN1, FCHO2, CIP2A, SECTM1, NUDT12, SRCIN1, ATP6V1B1, SYCP2, LIPG,
ATP7A, COL19A1, TSPAN32, NHS, HOOK3, ACP3, HMGN5, ABCA3, SLC8A3, MAGEC2, PPP2R3A, PRKG1, AOPEP, ZDHHC21, CCDC68, TXNIP, MDK, SLC6A16, FADS1, TRAPPC6B, GSTA1, LHX9, GSTM2, ADAM11, ITPK1,
CPA4, SURF6, CASP4, DQX1, SMARCA1, SCLY, ARMCX3, TAGLN, NELL2, PNPLA7, DHRS9, CALR3, PRDM16, AMY1A, RAPGEF6, CLGN, DIAPH2, DSCAM, HNRNPA1, GSTA2, SLC16A14, RPL21, PHIP, RUNX1, SIAE,
ZNF117, ZNF160, PLXNB1, OLIG2, JAK1, NKX3-2, TUBA4A, PMAIP1, ELMOD2, COL2A1, RABGAP1L, BEX1, CILP, IRAK4, PSG6, EIF5A2, CXCL12, ARF3, BAIAP2, MMD, TXNDC16, SNCAIP, CSAD, SLC22A3, SMC5,
FAT3, SENP7, ZNF91, IBTK, RPL7, DTX3L, GTF3C4, GSTA3, TESMIN, KLF12, CASP5, DOP1A, PGAP1, PLCB1, PEG10, NEBL, GSTA5, GNG2, SRR, F5, SYTL4, DMRTC1, APAF1, ZNF347, PLXNA4,
SRPRB, GOLGA1, DDX5, ADAMTS5, HMGCS1, AMOTL1, GADD45B, TNFSF10, MDGA1, CUX2, TBC1D32, STON1, DNAH11, ATF2, ICE2, GPM6A, MPHOSPH8, CXCR4, CDADC1, BTG2, CABP7, TET1, KLHL32, BCL2L11, CRYZL1,
BMPR2, CGGBP1, TNFSF4, ARRDC4, ADD3, HOOK1, RPL37, FN1, THADA, CREB3L2, HTRA1, NRCAM, DENND2A, CFAP70, NREP, PIWIL4, F11R, P3H2, NID2, GNG4, ST6GALNAC2, MADCAM1, ICAM5, CCDC191, ETV4,
C5, ZFP90, CABCOCO1, NTNG2, WFDC2, SLC7A5, NMNAT2, LRRC17, MCL1, TMEM35A, PLEK2, ATP2A2, NOCT, PROX1, MLH3, CENPN, IYD, AP1S2, EIF3C, IL17F, HNRNPA1L3, NRG1, ARFGEF3, ZNF90, MBOAT2,
SCAF11, CDH24, SLAMF7, MAOB, RAB11FIP3, RTL9, HMCN1, ZNF722, SPAG9, VPS41, LDHB, MYOF, ADCY1, TSPAN9, UGT8, TP53INP1, PYHIN1, KCNN4, SOX11, AMY1B, STON1-GTF2A1L, FZD3, PAQR8, CPEB3, ILKAP,
ABCA5, CCN2, METTL1, ZCCHC7, PMS1, MYOM2, HAUS2, AJUBA, STYK1, STAG3, MNDA, ADAM22, IGFBP5, SEMA3E, ATP11C, MGAT3, SNX10, RECK, EIF3CL, TEX10, ACTA2, DPYSL4, FOLR2, MMP11, CHCHD3,
SNAI1, SLC39A14, SLC44A2, EGR1, ZNF595, RPL38, SH3RF2, N4BP2L1, TRPM6, SERPINB8, MKX, PSG4, IGFBP3, THG1L, PPIA, PROS1, CCDC178, REL, FILIP1, PHLDA2, ZNF365, SLC6A6, ANXA8L1, NECAB2, ZNF99,
NACC2, TFPI2, FBXO15, SEMA5A, C1QTNF6, DUSP4, LETM1, SPRED2, PDGFRB, FGFBP1, RBP1, FOSB, ZNF25, WNT4, MYH9, ZKSCAN1, EMG1, PSG1, MYO6, CEACAM6, GABRE, SGPL1, EIF3D, TNPO1, NPTX2,
SLC30A2, CEACAM7, FBLN1, PCNP, PWWP3B, ITGA9, AR, ZSCAN4, PRKCA, RPS6KA3, FBXW10, ITGA8, SLC4A4, LMOD1, ZNF726, DNAJC7, RPL34, SSX2IP, ATM, TOP2A, SACK1B, ARC, SEMA6A, CEACAM1, PCSK1,
EIF1AY, MNT, BST2, SLC25A51, PTPRR, GRB2, PCK1, DOK6, OLIG1, GRAMD1A, RRP9, GAPDHS, EYA4, LRRC14, ALG3, ONECUT1, TSPAN12, JUNB, KLHL18, CTNNA3, INPP5D, RHOT1, PLPP7, SLC2A13, RRP12,
VPS13B, RIOX2, MIMS2, ZFP82, ALOX5, PSG3, XRN1, H2AC8, CLDN11, HPGD, TCIM, LRP1B, CRTAC1, ZBTB24, DLST, ITIH5, KNTC1, PLEKHH2, ENPP4, ZNF880, EPHA7, SLC17A5, CABP1, SORCS1, PHLDA1,
MICU3, DUSP3, RB1, ETV5, CXXC4, CCNB3, PPP4R4, MEST, NECTIN1, ACACA, FAM20A, SLC35A3, SHPRH, RNASEH1, PPP1R12A, THBS1, COL4A3, N4BP2, ZNF735, ADAM23, INHBA, ZNF490, CR2, TOX3, CHURC1,
GOLGB1, ATRX, RGP1, TSPAN2, BAX, HNRNPA1L2, PLXDC1, SELENOP, JAM2, ADD2, LRP1, CFAP97, ATE1, MCFD2, MKLN1, PSG9, SPINK1, PLAG1, CEMIP, PARM1, ACTR3B, TCEAL7, RAB33A, VEGFA, PNLIPRP2,
HSD17B6, CD37, UBE2I, VSTM4, DIS3, ZNF506, RTRAF, COLGALT2, CAPS2, SLC25A52, FKTN, AMBN, ZNF728, AMY1C, P2RY1, DTNA, MTCP1, SEMA3D, ZCCHC2, FADS2, PDCD6IP, IFRD2, RPS25, MAPK4, TMEM47,
CCN1, MAP3K13, SKIC3, FOSL2, POLK, CALB1, GPC4, RPL30, FAM13C, VGLL4, HIPK3, PRKD3, ZNF655, PIGZ, ARHGEF16, ADGRF5, MFSD12, RASSF4, AMY2A, GNB5, SLC38A2, MYO9A, H2AC4, SCUBE2, SMOC2,
ATF7IP2, CTTNBP2, RPLP0P6, COTL1, CXADR, PPM1A, PPIL6, CLTRN, MANEA, KITLG, GTF2A1, RFX6, ZNF729, MDM2, PANK3, TGFBI, SPRY4, MBTD1, SLC24A5, VDR, PCDH9, TTC33, GNAS, PSG8, ZNF606,
RHEBL1, KATNBL1, EDN1, SULF1, TRIM44, FGF12, PDGFRA, MLLT10, PCSK9, TXNRD1, CCNB2, FZD10, PPP1R12B, GMFB, BRCA1, B4GALT6, RPLP0, FAM3B, TAC1, KLHDC1, CDKN2A, ZFAND3, GPC3, COQ2, ERBB4,
MAP3K20, PSG7, ZNF275, CYBRD1, AGGF1, ZNF711, RORB, ETS1, FNBP1L, TTC3, AMY2B, C1QTNF2, PIKFYVE, COL14A1, FRYL, HSPA1A, TNKS2, NR0B1, SP1, SLC35F6, LONRF3, MYOZ2, RHPN2P1, RALGAPA1, ZNF665,
CD164, CATSPER1, BRCA2, IGDCC3, FBXW10B, SYNE2, DRAP1, TOX, FOLR3, CD44, BEX2, CLEC2D, SLC6A15, HPSE, IL20RA, DMRTC1B, EIF1AX, SSR3, BEAN1, CYP24A1, GRWD1, STX11, UTRN, DPYSL2, PLEKHG3,
CCL26, AHI1, HACE1, VAV1

Gene list: PMC2694838-1471-2164-10-241-S3.xls-Sheet1-Commonly Altered Genes By ZNF191 Overexpression And Knockdown ZNF24
Study: PMC2694838
